Organism: Homo sapiens
Source: Harmonizome dataset COSMIC Cell Line Gene Mutation Profiles
Set type: cell line
Association: gene-cell line associations by mutation of gene in cell line
Measurement: gene mutation by data aggregation

Genes (921):
PNRC1, POTEI, SLC12A4, AQR, L3MBTL3, ZFYVE16, RASGRP4, PI4K2A, ANKIB1, CPXM2, RICTOR, CSMD1, MORN4, AKAP3, LRRIQ3, OSMR, RYK, USP47, GRID1, SAV1, ELFN1, NKAIN3, PNN, SBF1, GPR39,
KIT, GARRE1, LHFPL2, MS4A4A, SORCS3, DCC, MUC19, STAB1, OR9Q2, PRKAA1, PITX2, NKTR, NFXL1, OR2AG1, SPATA31F1, KATNAL2, MYH10, SRPRA, CRNN, STAM, SKIC8, TCHH, CEMIP, TET3, IRAK3,
KARS1, CNRIP1, SNX29P2, TMEM98, NLRC4, CFAP92, GLB1, TRPC4, TRIM10, ZBTB8B, CDH9, INCA1, FZD8, RNF169, CDH11, AKAP9, CNOT6L, GART, SAMD15, FAM9C, HRNR, VASH2, MON1B, RAET1E, ADGRA3,
SCAMP5, SCN10A, DNAH8, DDX24, NDUFB7, CADM4, TBX21, ZNF319, FBXO39, NUP210, ACTN2, SPDYE4, COL6A6, COL8A1, ANKEF1, SPATA16, ATAD3A, COL4A1, PCDHA8, ACSM2A, FCRL5, LAMB4, KLHL30, PI4KA, OR2A5,
OR7E5P, ST6GAL2, CYFIP1, SIGLEC12, VPS35, EXOC3L1, KALRN, LBX1, DLGAP4, BBS2, MYF6, VWF, IL18RAP, INTU, HYDIN, AVPR2, TNC, KNL1, GRAMD1B, IDE, MTCL1, MLLT3, IL4R, CD96, INSRR,
STT3A, CA9, SLC12A5, PPIP5K2, GALNT13, DNAJC13, PRRC2A, WNK4, LEPR, VSX1, ZNF676, PRX, ALG1, CCDC144NL, PUM2, HDAC11, BSCL2, KRTAP1-3, LINGO3, RFPL4A, TMEM43, ADGRF2P, SOSTDC1, SLC25A18, CNR2,
PIP5K1B, AASS, DLL4, AIRE, PPARGC1A, ARSJ, GOLGB1, ZNF202, ZNF451, OR5AP2, TAS2R46, MCPH1, ARHGAP18, NEIL3, OR51B4, ANKRD44, CLUL1, ESCO2, CXXC5, ITPRID2, CBFA2T2, NSUN2, OBSCN, IGF2R, TMEM178A,
RADIL, ACIN1, RABGEF1, ERMAP, SNX33, ZNF506, KRT27, ZNF587, PAN3, DMD, ABCC11, DNAH1, ATP6V0A2, LRP2, ARHGEF11, SYT9, MAP10, LPXN, MUC12, OR4A15, OR51H1, CCT8L2, DTHD1, THBS2, MCAT,
SREBF1, POU5F1, OR5AN1, RAC1, L3MBTL1, KAT14, SPEG, DCTN1, ZNF502, BCAS1, FBXL4, MICU1, HENMT1, VPS13D, GIMAP6, C2CD5, PCDHA4, OR51L1, CD1E, AK9, RPS3, EGR2, PTPN21, PLPP7, CYP26B1,
CBLL1, GOLGA3, ZFHX3, STYK1, NPAS3, WDFY3, MGAT3, COL5A3, ITGAM, FHAD1, SCAND3, CYP27A1, TRPV1, PRAMEF11, BRINP2, SNRNP200, NLRP4, HARBI1, MTUS1, ADSL, CCR5, ZNF257, MS4A14, APOL1, TTN,
ZNF333, RTL1, MOBP, SERPINA11, SPTBN1, EYS, CPEB4, SPTBN4, CACNA1A, PPP1R16A, SAFB, SIRT2, CUX1, NELFB, TLK1, AP3B2, ASAP3, MYH6, HTR7, KDR, EPHB3, WDR41, PFN2, KNDC1, RPAP1,
GMPPA, PTPRC, ABCB8, RGPD3, ITGA6, HTRA1, GPER1, ABI3BP, BCAM, ADH1B, IGSF1, SMARCC2, OPTN, TG, KRT3, RUNX2, ARHGAP35, TRIM36, SRBD1, POLR1A, PGAP6, LILRA1, EXT2, MOSPD3, HOXB3,
FAT3, ZNF24, PDE4DIP, SPATA6, ECI2, ATOSA, FLG2, MYBPHL, ZNF562, AKAP4, TTC28, FCMR, PXDNL, SH3RF1, MPHOSPH8, SEC22A, FCRL3, COL5A2, POSTN, CELSR3, CLIP2, HNRNPM, SLX4, IGHMBP2, TPTE,
MOCS3, WSB2, FUT6, UBA1, SLC45A4, TLE6, SOS2, PDE3B, EIF3D, CEACAM21, ERICH6B, SENP5, OR11H6, SEPTIN1, PLD3, TRPV5, PCSK7, CACNA1C, EVC, ZNF8, S1PR2, COLGALT2, SYNE2, UCP1, PLLP,
CACNA1E, RHO, CYP24A1, SH2D3C, NPHS1, WAPL, HIVEP2, KIR3DX1, RPS27, DNAJC6, ATP8B3, U2SURP, LRP1, GM2A, SREBF2, DLG5, ZDHHC22, OTOF, KDM6B, NOVA2, CLDN18, PRRG1, BAG5, CHRM3, OR4K17,
APOBR, FLRT3, DCAF11, RANBP2, PDZK1IP1, TUBA3E, OPRK1, KCNJ16, CCSER2, HERC2, TYW1, HLA-C, PLIN5, PTPN5, ALK, NEUROD4, CD109, AP1G2, VPS11, ZFYVE9, NMUR2, CTAGE9, FRMD4A, MTMR2, COPS9,
RACGAP1, VARS2, VSIG1, NEK7, SCAMP3, DTX3L, PTPRZ1, TDRD9, NLRX1, SELL, ZNF177, RBP3, GRB7, OR10A4, OR4C15, KIF6, LGALS12, PYGB, DGCR8, IBTK, TUBGCP5, SLC22A5, XDH, SPAG17, CNPY2,
AP2A2, PIK3C3, ZNF777, RETSAT, EYA2, LILRA2, GNRHR2, IFT172, CABIN1, DENND1B, TMEM184A, MYO16, ZNF746, CCDC82, NYNRIN, ZNF512B, EHBP1, TGM4, KRT84, USP31, TECR, PC, TRPC1, PLBD1, CLP1,
COL4A6, ZNF557, KPNA3, APOBEC3B, PLCB2, SLC5A8, OAS2, GDPD5, TTLL6, CORIN, ARHGEF10, LZTS3, CLEC18B, FHIP2A, DRC4, LAMC2, TMED2, CD163, KIR3DL3, NECTIN2, PLK3, TCF3, CCDC3, ZNF570, SLC5A5,
PTPN14, GDA, ZBTB44, EPPK1, CDH8, FLG, TAF1C, AMPH, ERLIN2, SRPK2, PNOC, TRAF2, CCDC88C, ERV3-1, PRKCB, CAMKK2, SLC7A2, FRMD7, CELF1, FAM181A, MAP3K7, INSR, KDM5C, FBXW8, MMACHC,
COL4A5, GCNT3, WDR90, USP43, DAB2, TCF4, TASP1, TDH, DOCK7, LHX8, ZNF335, ALB, ANKRD18A, TLR4, LAMA1, SON, IGSF9B, MYOM3, MMP14, FBXL12, CLNK, CDKN2D, SERINC2, ALX1, LAMA2,
FBN3, MLXIP, NMBR, EEA1, TMC4, MAZ, POLR3F, PARD3B, KRTAP5-2, CLCA1, CTNNA1, DDX27, KDM2A, MMP16, ITSN2, KIF16B, ACACA, PUS10, H2BC15, SFTPB, SSTR4, CCR7, SMYD1, GPRIN2, FREM2,
COL4A4, DDX39A, PRDM14, HDAC5, TRIM16, ZBTB7A, VDR, MBTD1, CNN3, IQCF1, PIK3R5, PIGW, CEP112, GRM6, ZNF596, RIC8A, AGPAT4, AHNAK2, LPIN3, ANKRD24, CACNA1B, GRSF1, KIFC1, PABPN1L, KRTAP10-2,
LPP, COASY, TRPM3, ZNF273, ZNF80, GFRA1, TBC1D30, STAT3, DNAH17, FLNC, ATIC, RPS6KL1, ESPNL, HPSE2, ADAM29, CD22, FAM124B, GALNTL6, FBXO5, CATSPER1, SYCE3, ABCF1, ISG20L2, UGT2A3, ATP10A,
ZSCAN18, ZNF3, ACAT1, GJB2, TRPM5, DCT, NFX1, FMO1, LY6K, INTS6L, ZNF549, TRIM67, RRP12, RALGAPB, UBR5, MYO10, NIBAN3, BCAN, CBR1, PRSS45P, JCAD, NRG2, LRRC1, PLAAT2, NF1,
CIB1, ABCA8, ZNF787, RGS1, TSPAN1, COTL1, OR2AK2, EP300, CRY1, NFRKB, CLDN1, MRPL43, MYEOV, TENM2, DNAH11, AFAP1L1, PARP8, ADNP, JADE3, OR5B21, ADGRV1, NPR2, ABCC3, PTPN1, ROBO2,
FAP, DCN, AGFG1, ZNF641, UTP18, TRRAP, DAP, TIGD6, DAB1, RORC, KMT2C, CD52, ERBB4, TMEM135, REEP6, SLC43A3, ZC3HC1, PHKA1, NBPF14, CSMD3, ZNF667, GORASP1, RABL3, NEB, KRTAP9-2,
MUC17, GCN1, TAS2R39, CDHR2, PRDM13, GPC3, F2, TBXAS1, OR10G4, RHOD, FILIP1L, MUC6, ATP9B, DCAF1, OR9A4, ATF1, RAD51AP2, SELENON, PTPN4, HSP90AA1, AKAP6, PCDHGB4, SERPINB12, HDAC7, NR0B2,
XRN2, MRPL44, CRYL1, PRAMEF1, SPAG7, PZP, SEC14L6, GOLGA4, SULT2B1, AMDHD2, KCNS3, ATAD3B, MYOM2, TRIM49B, COMMD6, PRIMPOL, ZNF225, MBLAC2, PKN1, CMYA5, PCDHB5, UBE4B, ARAP2, H19, DDX31,
RNASEH1, CFAP70, FCGR1BP, ERI3, RBBP6, VPS18, TMEM8B, CYP2S1, ADAM30, CRPPA, UGGT2, PRDM10, FYTTD1, DDR1, CRYGS, KIAA0408, CBFA2T3, NCAM2, HAAO, PKD1L1, VPS13C, CCDC158, LIM2, MKI67, CLEC2A,
DUS1L, UBQLNL, SLC9A2, ZDHHC5, RAPSN, FBXO42, USP13, ALOX15B, SLC2A7, BBOX1, DNAH2, DEFB115, WNT7B, OBI1, PRDM15, C6, DCHS2, NR1H2, POLN, ATP6V0D1, ASB10, CCNB3, SHCBP1L, ADCY7, DIPK1A,
USP54, ZFP36L1, DYRK1A, OR6X1, SEC61A1, TP53, RNF133, ANKAR, CDH16, PLCG2, CDH18, DNER, STAB2, HSPG2, SI, ALDH3B2, ZNF292, GDI2, GPR158, MUC16, GOLIM4, SSC4D, RAD23A, LIPE, GPRC5A,
KLF8, KRT33A, KHDRBS2, ITGB4, SNX29P1, TUBA4A, RABEP1, MARCKS, PSME4, ADAMTSL3, MRPL2, CHD4, LUZP1, TECTA, RCBTB1, DLGAP1, PSG4, CBY2, POU5F1B, NUP58, RNF148, C1RL, TRAPPC12, ATF7IP2, RP1L1,
MUC2, FKBP11, CDH3, CPSF1, PRKCA, CHORDC1, CLEC17A, LRRC49, CDK14, RBKS, MYNN, SLC35A4, SPEF2, CHST15, DYTN, CADPS2, CCDC83, PLTP, SLC24A2, TNFSF15, STX1B, PRPSAP2, NCAM1, ACKR1, KIF1C,
RAB6C, KCNA10, ABHD16A, CHD7, MYO18A, TRIM21, RELN, SLTM, RGS12, COL27A1, LRFN5, GRIP1, COL7A1, ZC3H4, TSC1, ELAVL2, TFPI2, DOCK3, WDR1, MMP8, TRIOBP, HLTF, UBR2, MUC4, MTF2,
SAXO1, ANKMY2, ARFGAP1, USP53, RTTN, TSPOAP1, ZFAND4, ARFGEF1, GPRC5B, KRTAP19-1, CCNG2, HR, BEST3, PRPF6, UGT8, CPS1, GANC, SPHKAP, SMOX, KCNJ15, CAVIN1, LTN1, DST, TNS3, SCAF8,
GGTLC1, ZNF160, EML2, ACP5, EARS2, MTREX, PDHX, MYL5, RYR2, GRM7, DNAH3, CIDEA, SERPINB10, ZNF679, SHANK2, VWA3A, FASN, NCOA3, OR4X2, CDON, ZKSCAN5

Set: TGW
